Organism: Mus musculus
Source: CellMarker 2.0
Tissue: Intestine
Condition: normal

Marker genes (3):
- Ada (adenosine deaminase): experiment (PMID 34732579)
- Fabp6 (fatty acid binding protein 6): experiment (PMID 34732579)
- Apoa4 (apolipoprotein A-IV): experiment (PMID 34732579)

Cell type: Mature enterocyte, Intestine
Papers: Single-cell sequencing of rotavirus-infected intestinal epithelium reveals cell-type specific epithelial repair and tuft cell infection. Proceedings of the National Academy of Sciences of the United States of America 2021 (PMID 34732579)
